CDKL3 (cyclin dependent kinase like 3)
Homo sapiens, KEA3, PhosD.All library

Content: substrates predicted by PhosD

Predicted substrates (14):
- ABL2 (ABL proto-oncogene 2, non-receptor tyrosine kinase)
- ANKZF1 (ankyrin repeat and zinc finger peptidyl tRNA hydrolase 1)
- ASAP1 (ArfGAP with SH3 domain, ankyrin repeat and PH domain 1)
- ASAP2 (ArfGAP with SH3 domain, ankyrin repeat and PH domain 2)
- ATF2 (activating transcription factor 2)
- CBLL1 (Cbl proto-oncogene like 1)
- CD2AP (CD2 associated protein)
- CTTN (cortactin)
- GRB2 (growth factor receptor bound protein 2)
- SH3PXD2A (SH3 and PX domains 2A)
- SHANK2 (SH3 and multiple ankyrin repeat domains 2)
- SRC (SRC proto-oncogene, non-receptor tyrosine kinase)
- TJP1 (tight junction protein 1)
- TNK2 (tyrosine kinase non receptor 2)
